Organism: Sus scrofa
Source: Gene Ontology annotations
Aspect: molecular function
Evidence codes: IEA electronic annotation

Genes annotated directly: enables, IEA (8):
- ATP7A (ATPase copper transporting alpha)
- ATP1A4 (ATPase Na+/K+ transporting subunit alpha 4)
- ATP7B (ATPase copper transporting beta)
- ATP13A5 (ATPase 13A5)
- ATP13A2 (ATPase cation transporting 13A2)
- ATP13A3 (ATPase 13A3)
- ABCC8 (ATP binding cassette subfamily C member 8)
- ATP13A4 (ATPase 13A4)

Further genes annotated to more specific terms (43):
A0A287A846 A0A287BA99 A0A4X1TX98 A0A5G2QGM6 ATP12A ATP1A1 ATP1A2 ATP1A3 ATP1B1 ATP2A1 ATP2A2 ATP2A3 ATP2B1 ATP2B2 ATP2B3 ATP2B4 ATP2C1 ATP2C2 ATP4A ATP6V0A1 ATP6V0A2 ATP6V0A4 ATP6V0B ATP6V0C ATP6V0D1
ATP6V0D2 ATP6V0E1 ATP6V0E2 ATP6V1A ATP6V1B1 ATP6V1B2 ATP6V1C1 ATP6V1C2 ATP6V1D ATP6V1E1 ATP6V1E2 ATP6V1F ATP6V1G1 ATP6V1G2 ATP6V1G3 ATP6V1H TCIRG1 TMEM94

GO term: ATPase-coupled monoatomic cation transmembrane transporter activity
Enables the transfer of a solute or solutes from one side of a membrane to the other according to the reaction: ATP + H2O + cation(out) = ADP + phosphate + cation(in).
Identifier: GO:0019829
Synonyms: ATP-dependent cation transmembrane transporter activity; cation-transporting ATPase activity
Parent terms: is a monoatomic cation transmembrane transporter activity; is a active monoatomic ion transmembrane transporter activity; is a ATPase-coupled transmembrane transporter activity
Child terms with annotated genes: P-type calcium transporter activity (9); P-type cadmium transporter activity (1); P-type proton-exporting transporter activity (2); P-type sodium transporter activity (5); P-type potassium transmembrane transporter activity (7); P-type magnesium transporter activity (1); proton-transporting ATPase activity, rotational mechanism (27); P-type monovalent copper transporter activity (2); P-type manganese transporter activity (2)
